Organism: Caenorhabditis elegans
Source: Alliance of Genome Resources disease annotations
Evidence codes: IEA electronic annotation; IMP mutant phenotype

Associated genes (2):
- xpb-1 (General transcription and DNA repair factor IIH helicase/translocase subunit XPB): implicated via orthology, IEA based on ERCC3 (Hsa)
- gtf-2H5 (General transcription and DNA repair factor IIH subunit TFB5): implicated, IMP (tm6360) PMID:34824371

Further genes annotated to more specific terms (6):
gtf-2E2 rnf-113 mars-1 tars-1 xpd-1 aars-2

Disease: trichothiodystrophy
A syndrome characterized by sparse, brittle, sulfur-deficient hair that is easily broken and in more severe cases delayed development, significant intellectual disability, and recurrent infections.
Identifier: DOID:0111866
Synonyms: ichthyosiform erythroderma with hair abnormality and mental and growth retardation; PIBIDS Syndrome; Pollitt syndrome; Trichothiodystrophies; trichothiodystrophy syndrome; trichothiodystrophy syndromes
Parent terms: is a syndrome; is a Skin Abnormalities; is a Genetic Skin Diseases; is a Multiple Abnormalities
Child terms with annotated genes: nonphotosensitive trichothiodystrophy (5); photosensitive trichothiodystrophy (3)
